alpha2-adrenergic receptor activity
Xenopus laevis, Gene Ontology annotations

Combining with epinephrine or norepinephrine to initiate a change in cell activity via activation of a G protein, with pharmacological characteristics of alpha2-adrenergic receptors; the activity involves transmitting the signal to the Gi alpha subunit of a heterotrimeric G protein.

Identifier: GO:0004938
Synonyms: alpha2 adrenoceptor
Parent terms: is a alpha-adrenergic receptor activity
Aspect: molecular function
Evidence codes: IEA electronic annotation

Genes annotated directly (3):
- adra2a.L (adrenoceptor alpha 2A L homeolog): enables, IEA
- adra2a.S (adrenoceptor alpha 2A S homeolog): enables, IEA
- adra2c.L (adrenoceptor alpha 2C L homeolog): enables, IEA
